Organism: Homo sapiens
Source: Enrichr library Rummagene transcription factors
Set type: gene sets mined from supplementary tables of open-access papers
Resource: https://rummagene.com/

Genes (355):
CARF TNFRSF10C MACF1 MARK2 AHDC1 FN1 EMSY MEOX2 KRTAP19-3 OR10G4 MRC2 ASXL1 OR10G9 TMEM120A TIPE3 ZNF25 ITPKB LOXHD1 EBI3 RUNX1 DRD4 ACP7 TUB RFPL3 PDE3A
HR GUCY2F ABCA9 PBX4 RPS26P11 KRTAP9-7 OR10G7 TRPV4 ADRB1 METTL2A TFE3 KRAS ADAMTS3 ST3GAL2 OSBPL1A KRT10 DNTT VPS13B NSD2 IRF2BPL ENTREP2 ITGA2B CHST8 KIT MAFA
OSBP FAT2 KIFAP3 PDGFRA METTL2B KCNV1 WDR87 HMCN1 TICAM1 PIK3C2G OR1S1 ACTN3 IGF2BP2 CEP135 SRRD ERBB4 TMEM39A KMT2C RUNX2 KRTAP19-1 KIAA1671 H3-3A SLC12A2 PCARE ARFGEF3
KRTAP9-2 BRAF ZHX2 CLCA2 WNK3 DDX3X PPARGC1B MAU2 VIT MOCS1 FCRL3 HSPBP1 KRTAP19-6 STAG1 EPRS1 TMEM200A ATP1B4 SLC25A23 MYT1L DPP6 SEMA5A TET2 GRM6 ADGRL1 CDK12
H1-2 OR6Y1 TOX3 TMUB1 EPHA8 ARFGEF1 PLA2G3 CKAP4 CUBN PTPRT DSEL MYB SETD1B ROR2 ETFDH NWD2 KDM6A NEXMIF KCNH8 FLT3 RARA MYO18B NIN SLC10A6 PIK3C2A
SCUBE2 LRRFIP1 KRTAP19-5 SPINK5 OR10G8 ZNF608 ZDHHC11 BPIFA1 LYPLAL1 NT5C2 FTCD TNFRSF10D TRUB2 CFAP65 PHLPP2 ABCF3 SALL4 CLK2 SLC6A4 MME UNC13A PIGT MADD LRRC10B PDZD4
UMODL1 TUBG2 DPF2 EPHB3 ZFAT PRDM15 PHF2 GPRC5D ZSCAN29 AADACL3 CFAP46 PABPC4L KRTAP9-9 MIDEAS COL9A1 MPO TFAP2B FOXC1 EFCAB3 ATP8B1 SERPINB3 GALR3 ENPP1 PADI6 HDAC3
COL11A1 GLIS2 COIL OTOF RFPL4A TJP3 NAMPT RALGAPB OR12D3 KRTAP13-4 TMEM163 INF2 KRT33A TMEM45B SOX3 BCAR1 RFPL4AL1 CDS1 ATP13A4 ATRNL1 ATG7 ATP7A KIAA1549L CATSPERE SPA17
SIPA1L3 CC2D2A CFH PPA2 ANGPTL6 SHROOM4 AUTS2 SYNGAP1 FGD3 CNGA1 MFSD12 ARHGEF10L ADAM21 KRTAP9-8 KCNA4 PLD2 CTU2 LRBA TREH ADAMTS6 RFPL1 PSME4 FKBP10 USP20 KRTAP9-3
ABLIM1 HYDIN ZNF496 NSUN7 USH2A RICTOR PCLO ENTREP3 PTPRJ ZDHHC11B FHL1 NRAS SERPINB4 MORC4 NCKAP5 PTPN14 RFPL2 DTNA RPS26 YEATS2 FCRL5 STK11 TMTC1 POU2AF2 ARHGEF9
ZNF697 WWC1 PTF1A ETV6 GRIN2C TSR1 OGFOD2 KRTAP13-1 FAT3 EDAR HDAC5 NAV3 NPAS3 ZXDC PABPC1L SPSB1 NSD1 MED12 TNFRSF10B IGSF3 AGBL5 ATG9B FAM186A OR1S2 CD83
TAMALIN TACC2 H3-5 CAPN9 KERA NUGGC RRM2B PCMT1 CHRDL1 TMPRSS7 LTBP1 TMEM132C PIK3AP1 DCTN1 HLX HOXA6 AKAP3 AMER2 CILP2 C2CD4C TULP1 HPRT1 PKD2L1 PRDM14 RING1
RAB3GAP2 ACSBG2 CAMK2D KRTAP13-2 AGBL1 PODXL2 FOXF2 KIF20B KLHDC7A MUC16 MAPRE2 TNFRSF10A ITGB5 ACTN2 MYO10 EPAS1 TMCO5A SPRY1 DNAH9 KCNQ3 NRXN2 MAP2K7 ZIC3 FANCB SCP2
SCRIB GULP1 SMYD3 AHNAK2 KRTAP9-6 TRMT6 RAPGEF5 RNF10 HIVEP3 NKAPD1 ZNF532 MAPK15 MYOF ZNF768 PCGF3 KRTAP9-4 HK3 MTCH2 FMNL1 WDR45B STAM2 MPDZ WT1 SGCZ SCAF11
GOLGA2 KRT79 KRT80 MSR1 CHL1

Gene list: PMC5967331-41467 2018 4384 MOESM4 ESM.xlsx-Sup Data1 With CCF txt-Gene PITX1
Study: PMC5967331
